ectopic testis
Mus musculus, Mouse Genome Informatics, Mammalian Phenotype annotations of single-gene genotypes

one or both of the testes located outside the normal pathway of descent into the scrotum

Identifier: MP:0011410
Synonyms: ectopic testes; ectopic testicle; ectopic testicles; maldescended testes; testicular ectopia; testis maldescent
Parent terms: is a abnormal testis morphology

Genes whose perturbation gives this phenotype (3):
- Foxc1 (forkhead box C1): Foxc1<ch>/Foxc1<ch> PMID:10704385; Foxc1<ch>/Foxc1<ch> PMID:5500588; Foxc1<ch>/Foxc1<+> PMID:5500588
- Ret (ret proto-oncogene): Ret<tm8(RET)Jmi>/Ret<tm8(RET)Jmi> PMID:16452504
- Tgfb2 (transforming growth factor, beta 2): Tgfb2<tm1Doe>/Tgfb2<tm1Doe> PMID:9217007
